Therapeutic Target Database, clinical trial target

Drugs by highest clinical status
Phase 1: TAK-041 (agonist)
Investigative: PMID24900311C1a (agonist)

Function: Orphan receptor. Seems to act through a G(q/11)-mediated pathway.
Synonyms: Probable G-protein coupled receptor 139; PGR3; GPRG1; G(q)-coupled orphan receptor GPRg1
Gene: GPR139
Target: G-protein-coupled receptor PGR3 (GPR139)
